# Abnormal Heart Shape (MP:0000277)

Organism: Mus musculus
Source: Enrichr library KOMP2 Mouse Phenotypes 2022
Set type: genes associated with a phenotype
Resource: https://www.mousephenotype.org/

Genes (13):
- Arg2 (arginase type II)
- Arhgef12 (Rho guanine nucleotide exchange factor 12)
- Asb16 (ankyrin repeat and SOCS box-containing 16)
- Clcnkb (chloride channel, voltage-sensitive Kb)
- Etv6 (ets variant 6)
- Gin1 (gypsy retrotransposon integrase 1)
- Rbm20 (RNA binding motif protein 20)
- Rffl (ring finger and FYVE like domain containing protein)
- Serpinb10 (serine (or cysteine) peptidase inhibitor, clade B (ovalbumin), member 10)
- Spata46 (spermatogenesis associated 46)
- Spz1 (spermatogenic leucine zipper 1)
- Ube2f (ubiquitin-conjugating enzyme E2F (putative))
- Zc3h11a (zinc finger CCCH type containing 11A)
